# KEGG_FC_GAMMA_R_MEDIATED_PHAGOCYTOSIS

Organism: Homo sapiens
Source: MSigDB 2026.2.Hs, KEGG legacy pathways

Fc gamma R-mediated phagocytosis. Phagocytosis plays an essential role in host-defense mechanisms through the uptake and destruction of infectious pathogens. Specialized cell types including macrophages, neutrophils, and monocytes take part in this process in higher organisms. After opsonization with antibodies (IgG), foreign extracellular materials are recognized by Fc gamma receptors. Cross-linking of Fc gamma receptors initiates a variety of signals mediated by tyrosine phosphorylation of multiple proteins, which lead through the actin cytoskeleton rearrangements and membrane remodeling to the formation of phagosomes. Nascent phagosomes undergo a process of maturation that involves fusion with lysosomes. The acquisition of lysosomal proteases and release of reactive oxygen species are crucial for digestion of engulfed materials in phagosomes.

Members (96):
- PLA2G4B (phospholipase A2 group IVB)
- ARPC3 (actin related protein 2/3 complex subunit 3)
- RPS6KB2 (ribosomal protein S6 kinase B2)
- ASAP1 (ArfGAP with SH3 domain, ankyrin repeat and PH domain 1)
- DNM2 (dynamin 2)
- AKT3 (AKT serine/threonine kinase 3)
- PTPRC (protein tyrosine phosphatase receptor type C)
- ARPC1A (actin related protein 2/3 complex subunit 1A)
- SCIN (scinderin)
- LIMK2 (LIM domain kinase 2)
- PLD1 (phospholipase D1)
- PIKFYVE (phosphoinositide kinase, FYVE-type zinc finger containing)
- CFL2 (cofilin 2)
- PIK3CB (phosphatidylinositol-4,5-bisphosphate 3-kinase catalytic subunit beta)
- DNM3 (dynamin 3)
- NCF1 (neutrophil cytosolic factor 1)
- WAS (WASP actin nucleation promoting factor)
- WASF1 (WASP family member 1)
- ARPC2 (actin related protein 2/3 complex subunit 2)
- ARPC5L (actin related protein 2/3 complex subunit 5 like)
- PRKCA (protein kinase C alpha)
- FCGR2C (Fc gamma receptor IIc (gene/pseudogene))
- VAV1 (vav guanine nucleotide exchange factor 1)
- VAV2 (vav guanine nucleotide exchange factor 2)
- WASF3 (WASP family member 3)
- PLPP3 (phospholipid phosphatase 3)
- PLCG1 (phospholipase C gamma 1)
- LYN (LYN proto-oncogene, Src family tyrosine kinase)
- SPHK2 (sphingosine kinase 2)
- PLPP2 (phospholipid phosphatase 2)
- GSN (gelsolin)
- SYK (spleen associated tyrosine kinase)
- DNM1 (dynamin 1)
- PIK3CA (phosphatidylinositol-4,5-bisphosphate 3-kinase catalytic subunit alpha)
- FCGR3A (Fc gamma receptor IIIa)
- AKT2 (AKT serine/threonine kinase 2)
- PIP5K1C (phosphatidylinositol-4-phosphate 5-kinase type 1 gamma)
- PLA2G4E (phospholipase A2 group IVE)
- DNM1L (dynamin 1L)
- PLA2G4D (phospholipase A2 group IVD)
- PIK3R5 (phosphoinositide-3-kinase regulatory subunit 5)
- DOCK2 (dedicator of cytokinesis 2)
- CDC42 (cell division cycle 42)
- WASL (WASP like actin nucleation promoting factor)
- MAPK3 (mitogen-activated protein kinase 3)
- RAC2 (Rac family small GTPase 2)
- AMPH (amphiphysin)
- SPHK1 (sphingosine kinase 1)
- PLA2G4F (phospholipase A2 group IVF)
- VASP (vasodilator stimulated phosphoprotein)
- PLA2G6 (phospholipase A2 group VI)
- FCGR1A (Fc gamma receptor Ia)
- RAF1 (Raf-1 proto-oncogene, serine/threonine kinase)
- ASAP3 (ArfGAP with SH3 domain, ankyrin repeat and PH domain 3)
- PIK3R1 (phosphoinositide-3-kinase regulatory subunit 1)
- MAP2K1 (mitogen-activated protein kinase kinase 1)
- ARPC4 (actin related protein 2/3 complex subunit 4)
- CFL1 (cofilin 1)
- RPS6KB1 (ribosomal protein S6 kinase B1)
- PIP5K1B (phosphatidylinositol-4-phosphate 5-kinase type 1 beta)
- PRKCD (protein kinase C delta)
- ASAP2 (ArfGAP with SH3 domain, ankyrin repeat and PH domain 2)
- PRKCB (protein kinase C beta)
- CRK (CRK proto-oncogene, adaptor protein)
- MYO10 (myosin X)
- ARPC1B (actin related protein 2/3 complex subunit 1B)
- PIP5K1A (phosphatidylinositol-4-phosphate 5-kinase type 1 alpha)
- AKT1 (AKT serine/threonine kinase 1)
- PIK3CG (phosphatidylinositol-4,5-bisphosphate 3-kinase catalytic subunit gamma)
- PLA2G4A (phospholipase A2 group IVA)
- PIK3R3 (phosphoinositide-3-kinase regulatory subunit 3)
- GAB2 (GRB2 associated binding protein 2)
- HCK (HCK proto-oncogene, Src family tyrosine kinase)
- PAK1 (p21 (RAC1) activated kinase 1)
- MARCKSL1 (MARCKS like 1)
- PLPP1 (phospholipid phosphatase 1)
- MARCKS (myristoylated alanine rich protein kinase C substrate)
- PLCG2 (phospholipase C gamma 2)
- PLD2 (phospholipase D2)
- VAV3 (vav guanine nucleotide exchange factor 3)
- WASF2 (WASP family member 2)
- LIMK1 (LIM domain kinase 1)
- FCGR2B (Fc gamma receptor IIb)
- LAT (linker for activation of T cells)
- CRKL (CRK like proto-oncogene, adaptor protein)
- PIK3CD (phosphatidylinositol-4,5-bisphosphate 3-kinase catalytic subunit delta)
- ARPC5 (actin related protein 2/3 complex subunit 5)
- ARF6 (ARF GTPase 6)
- PRKCE (protein kinase C epsilon)
- PIK3R2 (phosphoinositide-3-kinase regulatory subunit 2)
- PRKCG (protein kinase C gamma)
- MAPK1 (mitogen-activated protein kinase 1)
- FCGR2A (Fc gamma receptor IIa)
- INPP5D (inositol polyphosphate-5-phosphatase D)
- RAC1 (Rac family small GTPase 1)
- PIP4K2B (phosphatidylinositol-5-phosphate 4-kinase type 2 beta)

Exact source: hsa04666
